ATM pathway
Homo sapiens, Enrichr library BioPlanet 2019

Set type: genes taking part in a curated pathway
Resource: https://tripod.nih.gov/bioplanet/

Genes (48):
ABL1, ABRAXAS1, ATM, ATR, BID, BLM, BRCA1, CDC25A, CDC25C, CDKN1A, CHEK1, CHEK2, COP1, CTBP1, DCLRE1C, FANCD2, GADD45A, H2AX, JUN, KAT5, MAPK8, MDC1, MDM2, MRE11, NBN,
NFKB1, NFKBIA, RAD17, RAD50, RAD51, RAD9A, RBBP8, RELA, RNF8, RPA1, SMC1A, SMC3, TERF2, TOP3A, TP53, TP53BP1, TP73, TREX1, TRIM28, UBE2N, UIMC1, XRCC4, YWHAB
